# SON (SON DNA and RNA binding protein)

Organism: Homo sapiens
Source: ChEA3 tissue library, endocrine glands
Content: genes co-expressed with the factor in samples of this tissue

Co-expressed genes (300):
ASH1L, SCAF8, NFAT5, KDM6A, TET2, CHD2, DIP2B, USP32, TSC1, SMG1, KANSL1, ZBTB40, ZNF782, EP300, PUM1, UBR4, TNKS2, ATP8A2P2, TRPM7, POU2F1, MYSM1, ZNF292, GATAD2B, KMT2A, ERBIN,
FBXW7, JMJD1C, CLTC, ZBED6, TET3, FHIP1A, ATP13A3, IGF2R, DDX6, RP11-767N6.2, KLHL24, UBXN7, OGA, ATF7IP, RAB3GAP2, DYRK1A, SPAG9, CAMSAP2, SYNJ1, ASXL2, ANKRD17, REST, KLHL11, BRWD3, GPBP1L1,
MFAP3, SBNO1, KIDINS220, PPP6R3, LATS2, ZNF207, CEP350, ATXN1L, WDR26, PIK3C2A, RBM15, TNKS, KDM5C, ATG14, SMG1P3, CREBBP, RAPGEF6, RBM33, VPS13B, CEP162, CCDC186, MED13, CCNT2, RC3H2, USP9X,
ZFYVE26, CCNT1, NIPBL, CREBRF, PREPL, MED13L, AGFG1, TMBIM6, GAPVD1, NF1, WDFY3, ZNF654, TMPPE, MARK2P8, KMT2C, ZC3H11A, USP24, AFTPH, RC3H1, OMG, HECTD2, ADAM20, MED1, TLK2, FNDC3A,
UBE3A, INO80, TRAPPC10, HELZ, XKR6, RLF, VPS41, GOLGA4, RP11-456P18.2, ZMYM4, CELF1, TP53BP1, RB1CC1, RBM19, DIDO1, SART3, TEAD1, RP11-393I2.2, PHF20L1, ARHGAP12, LHX4, PHF8, FER, SHOC2, PUM2,
LPIN2, MTMR3, CCDC83, MXD1, CCDC17, RP11-18B3.3, DHX8, CHD8, RPL12P24, RABGAP1, ADNP2, BDP1, HECTD4, TCF20, SMG1P1, SKIL, ATE1, UBR5, FAM186B, ZKSCAN8, PRRC2C, BRAF, NBPF19, SWT1, PEAK1,
RNF169, MORC3, KDM4C, CHIC1, IQUB, SCYL2, FBXO28, FRYL, TOGARAM1, POU5F1P4, UTP20, ARFGEF2, AP5Z1, NFYA, TEX10, WASHC4, RP11-274B21.1, UBE4A, TRAPPC8, ANKHD1, SEC16A, ZNF460, RASAL2, AC004945.1, CCDC93,
SP4, LARP1B, EPC1, NBPF10, SLK, LEMD3, HEXB, NEMP1, UAP1L1, SFPQ, PCF11, NOTCH2NLA, LIN54, GCNT7, ERCC6L2, NUFIP2, AC006539.3, EIF5, AFF4, BTBD1, WAC, XPO4, GPR75, ATP11B, ZNF721,
SRP72P2, SLFN12, LGALS8, SLC25A44, SIK3, ZNF407, NUP98, ARHGAP5, MAP3K19, RGPD8, ZNF644, GBF1, CAPN7, KRT18P4, RNF114, SEC23IP, RP11-46A10.8, TUT7, BIRC6, RP11-737O24.3, TNRC6C, RGPD5, RP11-173A8.2, ZNF609, ASCC3,
SLC23A1, ZNF35, TRIP12, PPP1R15B, SLC68A2P, SEC61A2, APOBEC4, RP11-45M22.4, WAPL, TCF24, HCFC2, RP11-46A10.6, SYNRG, LRRC37A15P, MON2, SLC12A6, CWC22, SIRT1, MEX3C, EXOC8, RP11-474L11.5, ATG2B, REC114, HIVEP2, AC092881.1,
SRFBP1, DMXL1, RP11-420A21.1, TAF2, ZFYVE1, KYAT1, SWAP70, GPATCH8, TRRAP, RBM27, DNAJC13, AC008072.1, AC007279.2, ATP6V1C1, CTD-2540L5.9, PALS1, CD164, ZNF800, NOTCH2, KPNA4, REV3L, SMCHD1, WASHC5, NUTM2E, ZSWIM6,
ZNF441, SLC25A39P1, ATF6, QSOX2, SAMD8, AC006355.3, NPM1P26, RIC1, TYRO3P, ZBTB21, PWWP2A, DIS3, NUP153, INTS2, BCLAF1, AP004289.1, UBR3, LINGO3, TP53INP1, CTD-2522E6.4, MDN1, SNX8, RP11-635N19.2, ZNF317, RP11-1070B7.3
